Organism: Homo sapiens
Source: Enrichr library Jensen COMPARTMENTS
Set type: proteins located in a subcellular compartment
Resource: http://compartments.jensenlab.org/

Genes (14):
CIMAP2 DICER1 EDN3 EDNRB EMD KNG1 MSI1 MSI2 PRNA PROK2 PYDC1 SIRT2 SMARCA2 SMARCA4

Set: SHREC complex
